Organism: Sus scrofa
Source: Gene Ontology annotations
Aspect: biological process
Evidence codes: IEA electronic annotation

Genes annotated directly (1):
- ADRA2A (adrenoceptor alpha 2A): involved in, IEA

GO term: phospholipase C-activating adrenergic receptor signaling pathway
A phospholipase C-activating receptor G protein-coupled receptor signaling pathway initiated by ligand binding to an adrenergic receptor on the surface of a target cell, and ending with the regulation of a downstream cellular process, e.g. transcription.
Identifier: GO:0071882
Parent terms: is a phospholipase C-activating G protein-coupled receptor signaling pathway; is a adrenergic receptor signaling pathway
